Organism: Homo sapiens
Source: LncTarD

Positively regulated targets (1):
- TCF21 (transcription factor 21): Lung cancer, DNA methylation, tumor-suppressive function(+); Non-small cell lung cancer, DNA methylation, tumor-suppressive function(+); Head and neck cancer, DNA methylation, tumor-suppressive function(+); Ovarian cancer, DNA methylation, tumor-suppressive function(+); PMID 25087872, 25491133, 28747406

Targets, other relation (2):
- GADD45A (growth arrest and DNA damage inducible alpha): Lung cancer, interact with protein, tumor-suppressive function(+); Non-small cell lung cancer, interact with protein, tumor-suppressive function(+); Head and neck cancer, interact with protein, tumor-suppressive function(+); Ovarian cancer, interact with protein, tumor-suppressive function(+); PMID 25087872, 25491133, 28747406
- TDG (thymine DNA glycosylase): Non-small cell lung cancer, interact with protein, tumor-suppressive function(+); Head and neck cancer, interact with protein, tumor-suppressive function(+); Ovarian cancer, interact with protein, tumor-suppressive function(+); PMID 25087872, 28747406

Regulator (lncRNA or gene): TARID (TCF21 antisense RNA inducing promoter demethylation)
